GO term: granulocyte colony-stimulating factor signaling pathway
Species: Gallus gallus
Database: Gene Ontology annotations
Description: The series of molecular signals initiated by the binding of the cytokine granulocyte colony-stimulating factor (G-CSF) to its receptor on the surface of a target cell, and ending with the regulation of a downstream cellular process, e.g. transcription. G-CSF binds to the receptor (CSF3R).
Identifier: GO:0038158
Synonyms: CSF3 signaling pathway; G-CSF receptor signaling pathway; G-CSF signaling pathway; granulocyte colony-stimulating factor receptor signaling pathway
Parent terms: is a cytokine-mediated signaling pathway
Aspect: biological process
Evidence codes: IBA biological aspect of ancestor; IEA electronic annotation

Genes annotated directly (4):
- CSF3 (colony stimulating factor 3): involved in, IBA
- HAX1 (HCLS1 associated protein X-1): involved in, IBA
- HCLS1 (hematopoietic cell-specific Lyn substrate 1): involved in, IEA
- JAGN1 (jagunal homolog 1): involved in, IBA; IEA
